microRNA set: CBLL1
Species: Homo sapiens
Database: miEAA, miRTarBase mature

microRNAs (9):
hsa-miR-1199-5p hsa-miR-203a-3p hsa-miR-26b-5p hsa-miR-5008-3p hsa-miR-6737-3p hsa-miR-6751-3p hsa-miR-6807-5p hsa-miR-7157-3p hsa-miR-7158-5p
